Autosomal Recessive Osteopetrosis 9
Homo sapiens, Rat Genome Database disease ontology annotations

A disease characterized by increased bone density and bone fragility, as well as renal failure. Caused by compound heterozygous mutation in the SLC4A2 gene on chromosome 7q36.

Identifier: DOID:9004633
Synonyms: OPTB9; osteopetrosis, Ikegawa type
Parent terms: is a osteopetrosis
Evidence codes: IAGP association of genotype and phenotype

Genes annotated directly (1):
- SLC4A2 (solute carrier family 4 member 2): IAGP from ClinVar; IAGP from OMIM; IAGP from ClinVar PMID:25741868
